Phenotype: resistance to chemicals: increased (amphotericin B)
Species: Candida albicans SC5314
Database: Candida Genome Database phenotype annotations
Parent terms: is a resistance to chemicals: increased

Genes whose perturbation gives this phenotype (13):
- DDR48 (DNA damage-responsive protein 48): null, homozygous diploid, classical genetics, at 37 deg PMID:22523369
- DPB4 (DNA polymerase epsilon noncatalytic subunit): null, homozygous diploid, classical genetics PMID:38535230
- ERG11 (sterol 14-demethylase): null, homozygous diploid, classical genetics PMID:12878497
- ERG2 (C-8 sterol isomerase): null, classical genetics PMID:24204207
- ERG3 (C-5 sterol desaturase): null, homozygous diploid, classical genetics, slight increase PMID:16127034; unspecified, unknown ploidy, classical genetics PMID:8980781
- ERG6 (sterol 24-C-methyltransferase): null, classical genetics PMID:24204207
- GPI19 (phosphatidylinositol N-acetylglucosaminyltransferase): null, heterozygous diploid, classical genetics PMID:20576690; repressible, heterozygous diploid, classical genetics, repressive conditions PMID:20576690
- HFL1 (DNA polymerase epsilon noncatalytic subunit): null, homozygous diploid, classical genetics PMID:38535230
- IPT1 (inositolphosphotransferase): null, homozygous diploid, classical genetics PMID:16048959
- ISW2 (DNA translocase): null, homozygous diploid, classical genetics PMID:42321418
- NSG2: null, homozygous diploid, classical genetics PMID:29515531
- SOD2 (superoxide dismutase): overexpression, homozygous diploid, classical genetics, in the presence of P. aeruginosa PMID:37522316
- TOP2 (DNA topoisomerase 2): null, homozygous diploid, classical genetics PMID:20223895
